Organism: Homo sapiens
Source: Rat Genome Database disease ontology annotations
Evidence codes: EXP inferred from experiment

Genes annotated directly (1):
- HINT1 (histidine triad nucleotide binding protein 1): EXP from CTD PMID:22961002

Further genes annotated to more specific terms (1):
- SORD (sorbitol dehydrogenase)

Disease: Inherited Peripheral Neuropathy
Identifier: DOID:9006079
Parent terms: is a peripheral nervous system disease
Child terms with annotated genes: autosomal recessive distal hereditary motor neuronopathy 8 (1)
